Organism: Gallus gallus
Source: Gene Ontology annotations
Aspect: molecular function
Evidence codes: IBA biological aspect of ancestor; IEA electronic annotation; ISS sequence or structural similarity

Genes annotated directly (1):
- DBR1 (debranching RNA lariats 1): enables, IBA; IEA; ISS

GO term: RNA lariat debranching enzyme activity
Catalysis of the hydrolysis of branched RNA structures that contain vicinal 2'-5'- and 3'-5'-phosphodiester bonds at a branch point nucleotide.
Identifier: GO:0008419
Parent terms: is a RNA endonuclease activity producing 5'-phosphomonoesters, hydrolytic mechanism
